Organism: Mus musculus
Source: miEAA, GO Annotations indirect mature

microRNAs (7):
mmu-miR-1199-5p, mmu-miR-141-3p, mmu-miR-1901, mmu-miR-200a-3p, mmu-miR-3089-5p, mmu-miR-5106, mmu-miR-742-3p

microRNA set: ADP-ribose diphosphatase activity (GO:0047631)
